microRNA set: NONHSAG016292
Species: Homo sapiens
Database: miEAA, NPInter mature

microRNAs (1):
hsa-miR-425-5p
